# thymine binding

Organism: Mus musculus
Source: Gene Ontology annotations
Aspect: molecular function
Evidence codes: ISO sequence orthology; ISS sequence or structural similarity

Binding to thymine.

Genes annotated directly (1):
- Dpys (dihydropyrimidinase): enables, ISO; ISS PMID:8307005

Identifier: GO:0002059
Parent terms: is a pyrimidine nucleobase binding
